Organism: Canis lupus familiaris
Source: Gene Ontology annotations
Aspect: molecular function
Evidence codes: IBA biological aspect of ancestor; IEA electronic annotation; ISS sequence or structural similarity

Genes annotated directly (2):
- HMGA1 (high mobility group AT-hook 1): enables, ISS; IEA
- MED1 (mediator complex subunit 1): enables, IBA; IEA

Genes annotated directly: enables, IEA (4):
TACC1 MED25 CNOT1 LRIF1

Further genes annotated to more specific terms (2):
NR1H4, VDR

GO term: nuclear retinoic acid receptor binding
Binding to a nuclear retinoic acid receptor, a ligand-regulated transcription factor belonging to the nuclear receptor superfamily.
Identifier: GO:0042974
Synonyms: RAR binding
Parent terms: is a nuclear receptor binding
Child terms with annotated genes: nuclear retinoid X receptor binding (5)
